Organism: Mus musculus
Source: Gene Ontology annotations
Aspect: biological process
Evidence codes: IBA biological aspect of ancestor; IDA direct assay; IEA electronic annotation; IGI genetic interaction; IMP mutant phenotype; ISO sequence orthology; ISS sequence or structural similarity

Genes annotated directly (7):
- Aicda (activation-induced cytidine deaminase): involved in, IBA
- Trim28 (tripartite motif-containing 28): acts upstream of or within, IDA PMID:19270682; IGI with Zfp809 PMID:19270682; IMP PMID:19270682 | involved in, IMP PMID:20164836
- Apobec3 (apolipoprotein B mRNA editing enzyme, catalytic polypeptide 3): involved in, IBA
- Zfp809 (zinc finger protein 809): acts upstream of or within, IDA PMID:19270682; IGI with Trim28 PMID:19270682; IMP PMID:19270682
- Inpp5k (inositol polyphosphate 5-phosphatase K): involved in, ISS; IEA; ISO
- Hmga2 (high mobility group AT-hook 2): involved in, ISS; ISO
- Setdb1 (SET domain, bifurcated 1): involved in, IMP PMID:20164836

GO term: negative regulation of single stranded viral RNA replication via double stranded DNA intermediate
Any process that stops, prevents, or reduces the frequency, rate or extent of single stranded viral RNA replication via double stranded DNA intermediate.
Identifier: GO:0045869
Synonyms: down regulation of retroviral genome replication; down-regulation of retroviral genome replication; downregulation of retroviral genome replication; negative regulation of retroviral genome replication
Parent terms: is a negative regulation of viral genome replication; is a regulation of single stranded viral RNA replication via double stranded DNA intermediate; is a negative regulation of RNA biosynthetic process
Regulates: negatively regulates single stranded viral RNA replication via double stranded DNA intermediate
